Organism: Homo sapiens
Source: Enrichr library COVID-19 Related Gene Sets 2021
Set type: gene sets from coronavirus studies: infection signatures, host interactors and screen hits
Resource: https://maayanlab.cloud/covid19/

Genes (440):
RDH10, TPBG, PDP1, ARHGEF3, PMEPA1, PAWR, IL1RAP, SERPINB8, SYNJ2, KLHL20, IRS1, OCIAD2, TPM1, PLAU, TSC22D2, GBP1, ARAP2, KIF5C, CDC50A, VMP1, MAP4K4, BLM, GPN1, EDNRA, ITGB1,
PPA1, CAP1, GBA1, PCDH7, MFGE8, ITGB3, FARP1, MRTO4, MAPK1IP1L, TUBA1B, RFTN1, GCNT1, KCTD4, NAV1, LAMC2, GCH1, NPTXR, IL18, MYL12B, BBOX1, C2CD3, RBFOX1, ENTPD7, ACTB, VIM,
IL1RAPL1, EHF, CTPS1, HKDC1, ATF3, PLAUR, STAMBP, LTBP2, AJUBA, DRAM1, TRIM22, TPM4, CA12, RBP1, S100A10, CRIM1, EBNA1BP2, ZWILCH, ACTN1, ENC1, TGIF1, CCL7, AMTN, CORO1C, DSEL,
ACTN4, TNFAIP1, GLRX, TDO2, FERMT2, GRPR, CAPN2, SFRP4, CAP2, PMCH, ITGB6, TMT1B, ANKRD1, LIMA1, HIPK2, FOSL2, RGS5, HMGB3, ARPC2, CD274, ELOVL1, SERPINA1, VCL, GLIPR2, SH3BGRL3,
PRSS23, BZW1, CDCP1, HIVEP1, GINS1, CCL2, PHLDB2, E2F3, KLF5, RAI14, F2RL2, S100A2, SERPINE1, LDLRAD4, GLIPR1, EFCAB5, TPM3, FAH, EDN1, DIRAS3, COTL1, TM4SF18, ANXA5, SRGAP1, SUSD5,
TTC27, LEMD1, ELK3, ABCC5, TNFRSF12A, ANXA3, PTHLH, CSRNP1, KLF6, CADPS, NES, MYL12A, AADAT, TMSB10, NOL10, F2RL1, TTF2, BTBD10, WWTR1, DCLK1, CALB1, ANXA2, NT5DC3, CCDC80, RUNX1,
PDLIM1, ZNF35, ARSJ, ITK, ALDH1B1, ADAM9, FHL2, BFSP1, ADAM12, MMP1, SKIC8, ICAM1, ADAMTS1, RIMS2, PCSK7, NEDD4, GCSAM, FZD6, ADAM28, ABCA1, AKAP12, SERPINA3, SERTAD4, SNRPD1, ITPR2,
ADTRP, VASH2, SSH1, AMOTL1, CDKN2B, PIP4K2A, RSU1, ASPN, EGR1, A2M, HBEGF, TMEM158, KBTBD8, SCIN, NUAK1, GEM, COL8A1, TIMP3, IL13RA1, EEF1E1, NTF3, GMNC, TNC, SPOCD1, UAP1,
VAMP5, PTN, EVA1A, RAB3GAP1, TGFB3, MYL6, FOXP1, DUSP6, SLC5A12, MYO5B, SPRY4, TBC1D19, GTF2F2, NOX4, GALNT7, SOX4, ITGA3, RNF19A, UHRF1, DIO2, KLHDC8A, CYP1B1, ETV4, SOCS3, FAM111B,
KCNQ5, ACOX2, OPRK1, EMP1, LLPH, GADD45B, BMP5, NEDD9, CCL20, IL32, TES, PALLD, WEE1, ACAT2, KLHL4, DDIT4L, FST, INHBA, ERRFI1, GAP43, CCKAR, PHLDA1, ALPK2, SLC35F6, ADAM19,
E2F7, PFN1, ACOT7, GPR176, ALOX5AP, FNDC3B, YWHAH, RGS4, NME1, FSTL1, BLOC1S2, CDKN3, SLC26A7, RBBP8, SEMA3C, LRRC8A, PLS1, FGF5, STEAP3, SPDL1, NFASC, S100B, GPR87, BAALC, UTP20,
NABP1, GBP3, EDN2, S100A16, F2R, PTK2, EFEMP1, SGPL1, TUBA1A, FBXL2, ACTA2, CDH6, SLC43A3, ITGA5, COL5A2, DUSP5, AXL, EPPK1, HTR2A, MFAP5, AHNAK2, MET, STK38L, SOCS2, NOP16,
TAGLN, DHX29, SEL1L3, PROCR, OXTR, TM4SF1, LAMC1, KPNA2, NT5E, PMAIP1, CALD1, MSN, SULT1C4, ENAH, TUBA1C, CLEC19A, GART, MPHOSPH6, HSD17B2, GPATCH4, FAS, SKIL, STAM, ZSWIM6, PGM2L1,
SSH2, IGFBP3, CNTNAP2, ANXA13, NPPB, TMCC3, FGF1, ACTG2, IER3, MYLK, NFIB, DAPP1, CSRP1, MYH9, LPP, SH3RF2, NUTF2, ELOVL5, ROR1, S100A11, DGKA, CDC6, FBN2, S100A6, KLF7,
RARB, IDS, VCAN, AHR, TUBB6, DSP, RNASEH1, DPYD, ZYX, BACH2, CDH2, BRIP1, MAMDC2, PPP1R3B, CTTNBP2NL, PPME1, CDC7, DCAF13, SYTL2, COL1A1, YWHAB, MGST1, ST7, COL4A1, FN1,
BMAL2, ODAM, ACTR2, JUN, ANKRD45, FLNB, FBXO32, ARPC5, ETS1, ANKRD33B, CDH18, GLRX3, CASP8, HECW2, CLIC4, NRP2, TUBB3, THADA, GNG12, OSMR, HS3ST3A1, CD44, DDAH1, FARSB, TRANK1,
TXN, WDR1, CTHRC1, EIF6, RAB31, MMP7, RND3, PDLIM3, MDM2, PARVA, APOL4, KLF10, ME2, AMOTL2, TUBB, AOAH, ST8SIA3, PSME2, RCAN1, ARID5B, NRCAM, NUDT15, FRMD6, ARL14, DKK2,
PPP2R1B, ANXA1, SYTL4, RFWD3, TMOD3, COL17A1, SGK1, ACTG1, HES1, GADD45A, CTSV, TUBA4A, THBS1, OXCT1, MCL1

Set: 500 top upregulated genes from SARS-CoV-2 infection at 72 HPI from GSE157852
Study: GSE157852
